GO term: adenine binding
Species: Bos taurus
Database: Gene Ontology annotations
Description: Binding to adenine, a purine base.
Identifier: GO:0002055
Synonyms: 6-aminopurine binding
Parent terms: is a purine nucleobase binding
Aspect: molecular function
Evidence codes: IBA biological aspect of ancestor

Genes annotated directly (1):
- APRT (adenine phosphoribosyltransferase): enables, IBA
